Organism: Danio rerio
Source: ZFIN single-gene phenotypes, by affected structure or process
Aspect: biological process

Genes whose perturbation gives this phenotype (7):
- cyp17a1 (cytochrome P450 family 17 subfamily A member 1): (decreased occurrence) cyp17a1<ihb144/ihb144> (AB) ZDB-PUB-180913-14
- fdx1b (ferredoxin 1b): (decreased occurrence) fdx1b<uob205/uob205> ZDB-PUB-190724-7
- vip (vasoactive intestinal peptide): (decreased process quality) vip<zf3996/zf3996> (TU) ZDB-PUB-240711-5
- cyp11c1 (cytochrome P450, family 11, subfamily C, polypeptide 1): (process efficacy) cyp11c1<ihb284/ihb284> (AB) ZDB-PUB-200403-205
- cyp11a1.2 (cytochrome P450 family 11 subfamily A member 1, tandem duplicate 2): (disrupted) cyp11a1.2<ihb317/ihb317> (AB) ZDB-PUB-211222-9
- or55d1 (odorant receptor, family 55, subfamily D, member 1): (decreased occurrence) or55d1<rw0323/rw0323> ZDB-PUB-160531-2
- tshba (thyroid stimulating hormone subunit beta a): (decreased frequency) tshba<ihb570/ihb570> (AB) ZDB-PUB-210828-23; (decreased duration) tshba<ihb570/ihb570> (AB) ZDB-PUB-210828-23

Further genes annotated to more specific terms (3):
ar, epg5, dvl2

Phenotype: male mating behavior
The specific behavior of a male organism that is associated with reproduction.
Identifier: GO:0060179
Parent terms: is a mating behavior
Child terms with annotated genes: male courtship behavior (4)
